Organism: Mus musculus
Source: Mouse Genome Informatics, Mammalian Phenotype annotations of single-gene genotypes

Genes whose perturbation gives this phenotype (2):
- Lepr (leptin receptor): Lepr<db-Nokl>/Lepr<db-Nokl> PMID:34390703; Lepr<db>/Lepr<db> PMID:34390703; Lepr<db>/Lepr<db-Nokl> PMID:34390703
- Trp53inp1 (transformation related protein 53 inducible nuclear protein 1): Trp53inp1<tm1Acar>/Trp53inp1<tm1Acar> PMID:25828351

Phenotype: increased susceptibility to diet-induced non-insulin dependent diabetes
increased likelihood to develop diet-induced non-insulin-dependent diabetes
Identifier: MP:0020089
Parent terms: is a increased susceptibility to non-insulin-dependent diabetes
